autosomal dominant limb-girdle muscular dystrophy type 3
Homo sapiens, Rat Genome Database disease ontology annotations

An autosomal dominant limb-girdle muscular dystrophy that has material basis in heterozygous mutation in the HNRNPDL gene on chromosome 4q21.

Identifier: DOID:0110306
Synonyms: autosomal dominant limb-girdle muscular dystrophy type 1G; LGMD1G; muscular dystrophy limb-girdle type 1G
Parent terms: is a autosomal dominant limb-girdle muscular dystrophy
Evidence codes: EXP inferred from experiment; IAGP association of genotype and phenotype

Genes annotated directly (1):
- HNRNPDL (heterogeneous nuclear ribonucleoprotein D like): EXP from CTD; IAGP from OMIM; IAGP from ClinVar PMID:17576681; 3 more
